myofibril
Homo sapiens, Harmonizome dataset GO Cellular Component Annotations 2025

The contractile element of skeletal and cardiac muscle; a long, highly organized bundle of actin, myosin, and other proteins that contracts by a sliding filament mechanism. (Gene Ontology, GO_0030016)

Link: http://amigo.geneontology.org/amigo/term/GO:0030016
Set type: cellular component
Association: gene-cellular component associations from curated gene annotations
Measurement: association by literature curation

Genes (30):
- MYL12B (myosin light chain 12B)
- MYH4 (myosin heavy chain 4)
- TNNI3 (troponin I3, cardiac type)
- TMOD1 (tropomodulin 1)
- OBSCN (obscurin, cytoskeletal calmodulin and titin-interacting RhoGEF)
- TMOD3 (tropomodulin 3)
- MYBPC3 (myosin binding protein C3)
- ARHGEF25 (Rho guanine nucleotide exchange factor 25)
- MYL7 (myosin light chain 7)
- LMOD3 (leiomodin 3)
- MYL1 (myosin light chain 1)
- MYL2 (myosin light chain 2)
- SCO2 (synthesis of cytochrome C oxidase 2)
- MYH6 (myosin heavy chain 6)
- TNNT2 (troponin T2, cardiac type)
- MYL9 (myosin light chain 9)
- TMOD4 (tropomodulin 4)
- MYH7 (myosin heavy chain 7)
- LMOD2 (leiomodin 2)
- SCO1 (synthesis of cytochrome C oxidase 1)
- PSMA6 (proteasome 20S subunit alpha 6)
- TMOD2 (tropomodulin 2)
- CAPN3 (calpain 3)
- DES (desmin)
- TWF2 (twinfilin actin binding protein 2)
- MYBPC1 (myosin binding protein C1)
- TWF1 (twinfilin actin binding protein 1)
- LMOD1 (leiomodin 1)
- PDE4DIP (phosphodiesterase 4D interacting protein)
- MYH2 (myosin heavy chain 2)
